Organism: Homo sapiens
Source: ChEA3 tissue library, upper GI
Content: genes co-expressed with the factor in samples of this tissue

Co-expressed genes (300):
SNX13, HMGB3P27, RPS3AP43, TSPY5P, ASB7, SMAD5, AHR, RPL29P30, ACTR10, EPHA6, ATP6V0E1P2, RP11-536C10.20, PFN4, EIF1P5, RP5-901A4.4, COX4I1P1, MRE11, RNF19BPY, RP11-293B20.2, MYL5, RP11-113A11.1, RP11-215D10.1, AC023271.1, GALNT13, CD6,
VWC2, DUTP1, SPESP1, RPL19P13, CLEC4C, RP11-221H10.2, RPS26P28, ZC3H7A, TTLL10, NLRP2B, PNPLA7, RP11-20I20.1, RP5-1068B5.1, RP11-29H23.7, STARD9, RP1-145M24.1, RNFT1, NPPC, ID2, CSNK1A1P1, ZNF354C, ORM2, FRMD1, ZNF518B, RPL21P13,
AC138645.2, CRYZ, RP11-420K10.1, KCNJ11, GOLGA6A, CTD-2545M3.6, EPDR1, HTR3A, RP11-214N15.5, GDI2P2, CCN2, RP11-644F5.17, FABP5P1, RP11-350J20.9, COL4A5, KCNJ16, AC008280.1, CTD-2528L19.3, C9orf152, RPL7P31, TUBBP6, POSTN, TSC22D1, RP11-213G2.5, TRIM49D1,
RPS3AP4, RGS4, RPL17P43, TMEM140, CST12P, AKAP7, RP13-461N9.2, PDGFRA, SRL, BPIFB5P, GRM6, EIF4A1P13, OR6R2P, GSTM2, RPL12P12, TYW1B, RP11-616L12.4, MAK, TNRC6C, TFB2M, ICAM3, UBAP1L, RPL17P19, RP11-30P6.1, FGD4,
PXDNL, A4GNT, RP11-618M23.1, RP11-248C1.3, KRTAP24-1, CTC-441N14.4, SLC22A25, RPL5P32, IFT46, AC004692.5, PLPPR4, CTD-2262B20.1, FRA10AC1, ADAMTS6, MBTPS2, RP11-269C4.1, NPY2R, RPL12P19, STARD6, CTD-2192J16.17, TAF9BP1, MXRA5, SMPD4P2, CTD-2184D3.1, STAC2,
H2AC9P, CHSY3, PKHD1, HMGB3P4, OR2B2, RP11-16L9.1, RP11-290D2.5, OTX2, RP11-255H23.2, RP11-548K12.1, PCCA, RP11-218F4.2, RPS24P16, DNAJB1, RP11-395P16.1, RP11-849H4.2, SH3YL1, CTC-325H20.7, RP11-269G24.8, TBC1D32, KISS1, PF4, UROS, PRR4, DNAJC19P6,
RP11-651J20.1, SGK2, AKR7A3, RPL21P65, ZNF766, PRR32, NPRL3, PPIAP11, RECK, ZNF678, LIFR, FNDC3A, CMTM3, SIGLEC11, CDV3P1, KIF4B, INPP5B, ZSCAN10, ISOC1, ALKAL2, RP11-1J11.1, TOR1AIP1, ACAA2, HEMK2, AC004953.1,
HMGN5, CXXC5, KLF2P4, FARP1, H2AC18, AC010132.11, RP5-1092L12.2, RP11-448N11.2, DYRK1A, PIK3C2G, RP11-356M20.1, CHTF18, CCND2, KCNJ14, RBMX2P5, UBTFL8, HMGN1P20, RP11-442P12.2, SEMA6C, ARL6IP1P2, ATP6V1G2-DDX39B, SCAI, LARP1BP1, PPP2R1B, RP11-724O16.1,
SPDYE21, TSLIG1, DDX20, ACSF2, HNRNPCP1, RP11-324F21.1, MSL2, TRPM7, RP11-715L17.1, BBX, PBX1, SRFBP1, RP11-452J6.2, FAM3A, RP11-795F19.5, AP000347.2, P2RX4, SLC7A5P1, ZNF717, SULT1B1, SFRP2, RP11-713H12.2, TUBB8, HSP90AA5P, EIF4EP5,
SPRN, FUT8, ZFP2, CD84, RP11-149F8.3, SLC4A4, BBS1, RP5-1052I5.2, SALL1, RP4-701O16.5, L3MBTL4, HACE1, MS4A13, RPS5P7, RP11-317B17.4, CHD6, RP11-522B15.1, GRK7, HSD17B2, RPL3P6, PTPRM, DNAJC17, XK, C8A, RPL23AP46,
NAA11, FAM13A, CBX1P2, UBA52P7, BLTP1, HARBI1, FOLR3, AC093142.2, RPL32P26, DNAAF11, OPN5, PIGHP1, DEFB124, HNRNPA1P47, HMGB1P17, METTL4, CEACAMP3, FAT3, ARHGAP21, ZNF334, TMEM268, WASH2P, C4BPB, FA2H, KDM2B,
RPL18AP15, CRIPTO, RP11-249L12.1, RP11-793H4.1, ALG9, TPTE2P3, OR4K11P, PLEKHJ1, PMS2P7, ZSCAN23, ZNF582, ARHGAP12, RP11-292B8.2, RP11-278C7.1, RP5-966M1.6, SCARF2, MEOX2, UBE3D, PNLIPRP1, RANBP3L, ALDH1L1, ZNF491, LENG1, SLC35F5, CCDC148

Transcription factor: ZNF69 (zinc finger protein 69)
